# GMP biosynthesis

Organism: Homo sapiens
Source: Human Protein Atlas

Genes (3):
- IMPDH1 (inosine monophosphate dehydrogenase 1)
- GMPS (guanosine monophosphate synthase)
- IMPDH2 (inosine monophosphate dehydrogenase 2)
